Compounds and their targets, Probes & Drugs
Organism: Homo sapiens
Each line gives the genes, then the name.

MDM2 (cellular pActivity 6.66) -> PD173293
MDM2 (cellular pActivity 6.92) -> PD173298
MDM2 (cellular pActivity 7.05) -> PD173297
MDM2 (cellular pActivity 7.64) -> PD142313
MDM2 (cellular pActivity 8.39) -> WB214
MDM2 (degrader; biochemical pActivity 9.08; cellular pActivity 8.82) -> MD-224
MDM2 (degrader; cellular pActivity 8.7) -> MD-265
MDM2 (degrader; cellular pActivity 9.7) -> MD-4251
MDM2 (inhibitor; biochemical pActivity 8.42); TP53 (inhibitor; drug target) -> Alrizomadlin
MDM2 (inhibitor; biochemical pActivity 9.22; drug target); TP53 (inhibitor; biochemical pActivity 9.22; drug target) -> Navtemadlin
MDM2 (inhibitor; biochemical pActivity 9.68); MDM4 (biochemical pActivity 5.52); TP53 (inhibitor; drug target) -> Siremadlin
MDM2 (modulator) -> serdemetan
MDM4 (biochemical pActivity 4.4); MDM2 (biochemical pActivity 7.77) -> PD134282
MDM4 (biochemical pActivity 4.43); TP53 (biochemical pActivity 4.43); MDM2 (biochemical pActivity 8.89) -> SAR-405838
MDM4 (biochemical pActivity 4.84); MDM2 (biochemical pActivity 6.96); TP53 (biochemical pActivity 6.96) -> PD146210
MDM4 (biochemical pActivity 5.29) -> PD099543
MDM4 (biochemical pActivity 6.17); MDM2 (biochemical pActivity 6.82) -> PD227209
MDM4 (biochemical pActivity 6.28); TP53 (biochemical pActivity 6.28); MDM2 (biochemical pActivity 9.15) -> JN122
MDM4 (biochemical pActivity 6.39); MDM2 (biochemical pActivity 9.77) -> PD144363
MDM4 (biochemical pActivity 8.16); MDM2 (biochemical pActivity 8.85) -> PD200491
MDTK (biochemical pActivity 5.52); ACRB (biochemical pActivity 4.99) -> RHODAMINE 6G
ME1 (biochemical pActivity 6.74); ME3 (biochemical pActivity 6.82); ME2 (biochemical pActivity 6.7) -> Malic enzyme inhibitor ME1
MECA (inhibitor); PENA (inhibitor); PBPX (inhibitor) -> CEFTOBIPROLE MEDOCARIL
MECA (inhibitor; covalent); PBP4 (inhibitor; covalent) -> PD193824
MEF-1 (inhibitor) -> GE-2270A
MELK (biochemical pActivity 5.94; cellular pActivity 6.38); KDR (inhibitor; biochemical pActivity 8.54) -> BIBF 1202
MELK (biochemical pActivity 6.05) -> AZD7762
MELK (biochemical pActivity 6.05); ERN1 (biochemical pActivity 6.19) -> AZD 7762 hydrochloride
MELK (biochemical pActivity 6.36; cellular pActivity 6.36); MAPK1 (biochemical pActivity 5.3); CAMKK2 (biochemical pActivity 4.89) -> HA-1004
MELK (biochemical pActivity 6.7); BCL6 (binding agent; biochemical pActivity 8.52; cellular pActivity 7.7) -> BI-3802
MELK (biochemical pActivity 7.68) -> OTS447
MELK (biochemical pActivity 9.22) -> OTSSP167
MELK (inhibitor; biochemical pActivity 9.39) -> OTSSP167
MEN1 (biochemical pActivity 4.3); MKNK1 (cellular pActivity 4.85); MKNK2 (cellular pActivity 4.77) -> PD242931
MEN1 (biochemical pActivity 4.92) -> WAY-615693
MEN1 (biochemical pActivity 4.97) -> PD144717
MEN1 (biochemical pActivity 5.0); P2RY12 (cellular pActivity 5.36) -> CL-418030
MEN1 (biochemical pActivity 5.72); KMT2A (biochemical pActivity 4.75); AMPC (biochemical pActivity 4.25) -> MI-1
MEN1 (biochemical pActivity 5.85) -> PD144694
MEN1 (biochemical pActivity 6.15) -> PD144707
